Organism: Homo sapiens
Source: miEAA, NPInter mature

microRNAs (19):
hsa-miR-124-3p hsa-miR-1266-5p hsa-miR-21-3p hsa-miR-2355-5p hsa-miR-3131 hsa-miR-3133 hsa-miR-363-3p hsa-miR-421 hsa-miR-4274 hsa-miR-4285 hsa-miR-431-3p hsa-miR-506-3p hsa-miR-512-3p hsa-miR-548q hsa-miR-596 hsa-miR-611 hsa-miR-646 hsa-miR-762 hsa-miR-875-3p

microRNA set: ANKS1B
